Rela (Rela proto-oncogene, NFKB subunit) (part 5 of 7)
Mus musculus, UniBind robust binding sites

Method: ChIP-seq peaks with a well-placed motif match, within 1000 bases of a transcription start site; from most of the collection's experiments

Genes with a site, most supported first, continued:
Vps26b, Ncapd3, Snx19, ENSMUSG00000111109, Arhgap32, Ets1, Hyls1, Pate2, ENSMUSG00000111189, 4930546K05Rik, Sc5d, Abcg4, Hinfp, Cenatac, Sik3, Bud13, Pts, Gm47077, Il18, Gm36940, Tle3, ENSMUSG00000074256, Mir3109, Gm23707, Morf4l1,
Dipk2a, Msl2, ENSMUSG00000100346, Nckipsd, Nme6, ENSMUSG00000070282, Gm33460, Ulk4, ENSMUSG00000110863, Ss18l2, Gm17020, Gm14703, Nkap, Gm37564, Ocrl, Phf6, Fgf13, Naa10, Gk, Pdk3, Fnd3c2, Mir652, Pdha1, Reps2, Tmsb4x,
Tmem14a, ENSMUSG00000102766, Cracdl, Uxs1, Inpp1, Akap19, Slc11a1, ENSMUSG00000093782, Gm15375, Hes6, ENSMUSG00000054006, Mir3473f, Gm37772, Ccnt2, 2900009J06Rik, Srgap2, Nav1, Camsap2, Gm37669, Rgsl1, Gm29282, Dnm3, ENSMUSG00000102363, Gm26665, Nectin4,
Smyd3, Gm38169, Capn2, Aida, Brox, Cenpf, Cd46, ENSMUSG00000111165, Gm48483, ENSMUSG00000097012, Hddc2, Tspyl4, Fyn, Dna2, ENSMUSG00000084496, ENSMUSG00000112842, Prtn3, Nmrk2, AU041133, Gm4924, Prdm4, Nup37, Parpbp, Amdhd1, Usp44,
Gm16155, Nudt4, Gm33543, Gm47724, Tbc1d15, Tmem19, Dyrk2, Gm33677, Mir8104, Shmt2, Nipsnap1, Znrf3, Aebp1, Bcl11a, Tgtp1, Gm26542, Aff4, ENSMUSG00000081107, Igtp, Flii, Usp22, Aurkb, Kdm6b, ENSMUSG00000094154, Slc43a2,
Pitpna, Eral1, Fam222b, Rpl23a, ENSMUSG00000065676, ENSMUSG00000064856, Atp5mc1, Tbx21, Gm11572, Kat2a, Ghdc, Nmt1, Spata32, Plekhm1, Bptf, Gm11715, Wipi1, Fam20a, Wbp2, Rptor, Slc66a3, 5430401H09Rik, ENSMUSG00000065195, Arl4aos, Prpf39,
Actr10, Mnat1, Numb, Gm47567, Spata7, 3300002A11Rik, Calm1, Calml3, Tubb2b, Gm47732, Bloc1s5, Gm47400, Gm32834, Arl10, Gm47467, Ssbp2, Iqgap2, ENSMUSG00000085204, Tmem267, 3110070M22Rik, Rtraf, Zmiz1, Actr8, Bmpr1a, Prxl2a,
ENSMUSG00000115275, Gm37194, Tmem253, ENSMUSG00000040840, Tgm1, 4930556J02Rik, Neil2, Mir6539, Gm49417, Slc25a30, ENSMUSG00000093684, Uchl3, Gm6145, Rai14, 4930556M19Rik, Gm5468, ENSMUSG00000115204, ENSMUSG00000097805, Gm28069, Atxn10, Arsa, Fam186b, Zfp174, ENSMUSG00000076258, 9230117E06Rik,
Gm32312, Gm49713, Pak2, 4930542D17Rik, Pcnp, ENSMUSG00000084746, Dnajc28, Pde10a, Qki, Prdm9, Zfp946, Gm50022, Unkl, Gm50019, Ndufv3, Gm50455, Cryaa, Neu1, Gm20452, Pla2g7, Cul7, AI661453, Cimip3, Trem2, Stap2,
Kdm4b, Spdya, Rasgrp3, Map4k3, ENSMUSG00000054957, Gm19689, Ttc7, 4833418N02Rik, Calm2, ENSMUSG00000117486, Bambi, ENSMUSG00000088480, Gm7400, Cabyr, Mir6360, Gm31019, Cep120, Slc27a6, Epg5, Klc2, ENSMUSG00000117710, ENSMUSG00000043488, Arl2, Rcor2, Rpp30,
Cep55, Avpi1, Actr1a, Fam107b, Mcm10, Nudt5, Cdc123, Gm13391, Gm13261, Gm37730, Tprn, Sec16a, 0610009E02Rik, ENSMUSG00000076364, ENSMUSG00000039798, Endog, Nup188, Dolk, Gm16323, Ak1, Ttc16, Ptrh1, ENSMUSG00000085087, Stom, Nmi,
Tlk1, Gm10801, ENSMUSG00000065683, ENSMUSG00000081842, Trp53bp1, Gm52974, Mrps5, Slc23a2, Mapre1, Gm826, Mybl2, Serinc3, Pkig, Tomm34, 1700025C18Rik, Ncoa3, ENSMUSG00000085914, Gm20431, Peds1, Pard6b, Mims2, Abhd16b, Ect2, 1700125G22Rik, Tnfsf10,
Pld1, Rpl22l1, ENSMUSG00000103827, Bbs7, Tsc22d2, Selenot, Gmps, ENSMUSG00000092876, Mir3093, Mir9-1, Tmem79, ENSMUSG00000086718, Thbs3, Fmo5, Dennd2c, Olfml3, Amigo1, Gm42893, Gm43568, Camk2d, Pkn2, Gm43646, Gm43612, Chd7, ENSMUSG00000092724,
Gm11827, Gm11874, Cpne3, B4galt1, Aqp7, Ubap2, Vcp, Atp8b5, Tgfbr1, ENSMUSG00000084404, Ttc39b, Psip1, Yipf1, ENSMUSG00000028698, Gm12915, Nkain1, Atp5if1, Gm12999, Pafah2, Maco1, Runx3, Padi2, ENSMUSG00000093180, Slc25a33, Zbtb48,
Orc5, 6030443J06Rik, Abcb8, Chpf2, Gm43776, ENSMUSG00000107142, Gm43811, Gm42936, Snora26, Dancr, Gm43416, Cops4, Gbp10, Gbp11, Ssh1, Acads, ENSMUSG00000096243, ENSMUSG00000094377, Oas3, Gm43069, Rhof, Setd1b, Glt1d1, Gm42884, 4933404O12Rik,
Nyap1, Iqce, Zfp12, Glcci1, Cep41, Lrguk, Cyren, Wdr91, Clec2l, Pdia4, Ccdc126, Mturn, Gm28402, Gm25436, Igkv14-111, Gm45145, Cd207, Snrpg, Rpn1, Gm44005, Gm44204, Tamm41, ENSMUSG00000092625, Zfp248, ENSMUSG00000108125,
Gm44148, Lpcat3, Spsb2, Lpar5, Clec12a, Klre1, Gprc5a, H4c16, Gm43969, Med21, Mir295, Mir294, Mir293, Tmem238, A930016O22Rik, Gm53033, Map3k10, Nccrp1, Ech1, 2200002D01Rik, Gm28455, Gm45737, Nipa2, ENSMUSG00000087178, Mctp2,
Kif7, Crtc3, Sec11a, Tmem135, Usp35, Kctd21, Ndufc2, Folr1, Or52b3, Trim6, Setd1a, Gm45328, Phrf1, Irf7, Gm36956, Arglu1, Mir7654, Gm45237, Gm45371, Ppp1r3b, Gm45469, Gm45253, E030037K01Rik, Fbxo8, Cep44,
Ell, Ccdc124, Mmaa, Gm18212, Prkaca, Calr, ENSMUSG00000087685, Syce2, Get3, ENSMUSG00000098534, Crnde, Cx3cl1, Zdhhc1, Zfhx3, Fcsk, Ldhd, Gm23677, Gm20406, A530010L16Rik, Spg7, Kbtbd3, Aasdhppt, Olfm2, Dnmt1, Icam5,
Ilf3, Kank2, Dpy19l1, Gm47772, ENSMUSG00000064791, ENSMUSG00000095118, ENSMUSG00000096263, Bco2, 4930550C14Rik, Rbpms2, Myo1e, Rnf111, ENSMUSG00000104432, Rab27a, ENSMUSG00000111258, ENSMUSG00000092915, Glb1, Tmppe, Ano10, Gpr34, Slc25a5, Slc25a14, Fam50a, Dkc1, Zmym3,
Prps1, Sat1, Ofd1, Trappc2, Rab9, ENSMUSG00000079671, Gm37580, Plekhb2, Gm16152, 1700066M21Rik, 4930558J18Rik, Cyp27a1, Mir6352, Gm15370, Epb41l5, Cxcr4, Pfkfb2, ENSMUSG00000088779, Cdk18, Gm29629, Gm38140, Klhl12, Gm37935, Gm4258, Nek7,
Gm25663, ENSMUSG00000079138, Tnn, Mrps14, ENSMUSG00000066752, Gm26801, Desi2, Parp1, 1700112H15Rik, Nenf, Slc30a1, Myb, H60b, Gm48486, Ascc3, ENSMUSG00000077090, Gm28447, Ppa1, Ado, Mif, Zfp280b, Prmt2, Pcnt, Hacl2, Ptbp1,
E130317F20Rik, Gng7, Tjp3, ENSMUSG00000112110, Gm40723, Gm48427, Gm33782, Bbs10, Gm47862, Spryd4, Dgka, Castor1, Pnpt1, Chac2, Bod1, Mir146, ENSMUSG00000045877, Gm5431, Jade2, Gm17334, Slc22a21, Gm12246, ENSMUSG00000072809, Mir6924, Mir22,
Rilp, Pipox, Flot2, Spag5, Slc13a2, Rnft1, Pctp, Pdk2, Pnpo, Top2a, Nt5c3b, ENSMUSG00000065944, Arl4d, Mapt, Tcam1, Nol11, Gm11714, Gm11696, 0610009L18Rik, Slc25a10, Npb, Itsn2, Gm3625, Pum2, Iah1,
Eipr1, Snx13, Brms1l, Pomt2, Zc3h14, Gm26839, Kcnk13, Gm48382, Gm53034, Atp5mj, Ighv1-63, Dip2c, Arid4b, Gm19154, H2bc11, H2ac11, Carmil1, Gmds, ENSMUSG00000113965, D930007J09Rik, Fam50b, Gm47730, Tbc1d7, Txndc15, ENSMUSG00000089940,
Fam151b, F2rl1, F2r, Zfp366, Rab3c, Mtrex, Dhx29, Gm48300, Kctd6, Vcl, Gm26660, Bap1, Phf7, Capn7, ENSMUSG00000115100, Rnase10, Mmp14, Pabpn1, Zfhx2, Carmil3, Gmpr2, Nedd8, Rabggta, ENSMUSG00000114948, Elp3,
Rps2-ps6, Gm30246, Mzt1, Mir17hg, Gm22379, Stk3, Ywhaz, Dcstamp, ENSMUSG00000115200, Gm7708, Gm26329, Cdc42ep1, Polr2f, 1700088E04Rik, Alg10, Mir7648, Cacnb3, Map3k12, Gm37322, Hmox2, Carhsp1, Yars2, Slc25a1, Ehhadh, Tmem44,
Ubxn7, Umps, Gm22422, Nit2, ENSMUSG00000097876, Hunk, Gm7860, ENSMUSG00000116589, Dyrk1a, Mx1, Gm49959, Rgmb, Hs3st6, Tsr3, Gnptg, 1700022N22Rik, Gm49773, Gm26549, Akap8, Zbtb22, H2-DMa, Gm16181, ENSMUSG00000098716, Tnfrsf21, Klc4,
Rpl7l1, Zfp959, Ptprm, Thumpd2, Gm19696, Gprasp3, Hrh4, ENSMUSG00000117536, Nol4, Nrep, Gm10549, Pura, Cd14, Ndufa2, Ik, Snx2, Ppic, Gm33732, Prrc1, Iigp1c, Spire1, Mbp, Clcf1, ENSMUSG00000117873, Kdm2a,
Kcnk7, Nrxn2, ENSMUSG00000108414, Gm336, Tle4, Pip5k1b, ENSMUSG00000117979, Glis3, Plgrkt, ENSMUSG00000069554, Pdlim1, 4933403J19Rik, Ndufb8, Gm50196, Ldb1, Cnnm2, Pcgf6, Calhm2, Slk, Gm38386, Fcna, Tmem250, Gm13358, Snora17, ENSMUSG00000085766,
Slc27a4, Ptges2, Gm37169, Cdk9, Mir2861, Mir3960, Dennd1a, Ly75, Stk39, Gm38377, Zdhhc5, Or4c116, Psmc3, Gm13778, ENSMUSG00000076233, Eif2ak4, Ccdc9b, Dnajc17, Zfyve19, Chac1, Oip5os1, Ell3, Shf, Slc27a2, Gm14010,
Gm14029, Gm14051, Snx5, Mgme1, ENSMUSG00000083014, Cstdc2, Entpd6, 1700030C14Rik, Epb41l1, Tgif2, 5730471H19Rik, Samhd1, Gm11464, ENSMUSG00000093063, Cebpb, Fndc11, Gm6236, Sirpd, Gm12534, ENSMUSG00000102895, ENSMUSG00000102715, Mgst2, Etfdh, 4930579G24Rik, Gm17146,
Rusc1, ENSMUSG00000105819, Gm22301, Mir7014, Otud7b, ENSMUSG00000074398, Gm43846, Rbm15, Gstm3, Ostc, Metap1, Tspan5, Plag1, Chchd7, Ccne2, Epha7, Gba2, Fsd1l, Klf4, ENSMUSG00000085654, Hsdl2, Tnc, Dock7, Gm12681, Plpp3,
Ccdc17, Atp6v0b, Nfyc, Heyl, Sync, Marcksl1, Gm12992, Ppp1r8, Tent5b, ENSMUSG00000081136, Id3, 2510039O18Rik, Pgd, Gpr157, Pank4, Ssu72, Acap3, Pusl1, AW011738, Mir671, Dpysl5, Slc4a1ap, Supt7l, Letm1, Nicol1,
Fbxl5, Gm43182, Cd38, Gm10441, 5830416I19Rik, Gm42565, Coq2, Abcg3, Lrrc8b, Lrrc8d, Pebp1, Spring1, Rnft2, Ddx54, Kdm2b, Mlxip, Clip1, Ran, Lat2, Zfp157, Zfp68, Gm42815, Usp42, ENSMUSG00000106674, Klhdc10,
Copg2, ENSMUSG00000085321, Zfp282, Serbp1, Kdm3a, ENSMUSG00000107546, Mrpl19, Smyd5, Copg1, Prok2, Plxnd1, Marchf8, Gm44957, Pex5, ENSMUSG00000098268, Gm47861, Mir680-1, Gm7309, Gm44133, Bmal2, Prkcg, Mzf1, Zfp574, Bckdha, Gm20479,
Gm44710, ENSMUSG00000097509, Ankrd27, Rgs9bp, Med25, Gm45713, Flt3l, Kdelr1, Luzp2, Tmc3, Zfand6, 2610206C17Rik, ENSMUSG00000083121, Nfatc2ip, Tbx6, 9430038I01Rik, Ppp2r2d, Mapk1ip1, R74862, Slc67a1, Stxbp2, Tnfsf13b, Rnf122, Vps37a, Cnot7,
Sap30, Mfap3l, ENSMUSG00000109930, Ddx60, Gm45418, Nr2c2ap, Zfp882, Misp3, Mir1199, Lyl1, Tsnaxip1, Rfwd3, Cmc2, Cenpn, Mlycd, Abcb10, 2310022B05Rik, Gm31718, Keap1, Carm1, Bmper, Panx3, Rexo2, Ppp2r1b, ENSMUSG00000074284,
Trcg1, Clk3, Myo9a, Senp8, Gm15563, Aqp9, Gnb5, Gm28552, Tmem115, Mir425, Gm42432, Prss43, Kdm6a, Zfp182, Zfp300, Rpl39, Lamp2, Plac1, Cetn2, Nsdhl, Spin4, Ophn1, Cox7b, Tasl2, Chm,
Cldn34c1, Gm15185, 1110002O04Rik, ENSMUSG00000103215, ENSMUSG00000102140, ENSMUSG00000093155, Dis3l2, Scarna6, Hdac4, Gm29454, Mcm6, Il19, Tmcc2, Kdm5b, Rnpep, ENSMUSG00000104291, Kcnt2, Gm28610, Gm46246, Axdnd1, Gm16587, Gm37904, ENSMUSG00000095752, B4galt3, Pex19,
Gm37519, ENSMUSG00000085563, Bpnt1, Mir29b-2, Gm48324, Epm2a, Aldh8a1, Gm48172, Lims1, Kifbp, ENSMUSG00000105203, Zfp365, Arid5b, Zwint, Ube2g2, Tle5, ENSMUSG00000090200, ENSMUSG00000112354, Rab3ip, ENSMUSG00000112627, ENSMUSG00000084211, Gm11951, Gm11967, Ogdh, Etaa1,
ENSMUSG00000086468, Gm12035, ENSMUSG00000085665, Nprl3, ENSMUSG00000081571, Zfp354c, Clk4, Msantd5l, Slc22a5, Gm22884, Gm12238, Chd3, Mir7115, Mir3971, Nufip2, Aldoc, Ccnq, Scpep1, Mycbpap, Cisd3, Pcgf2, Zpbp2, Klhl10, C1ql1, Dcaf7,
Prkca, Rab37, Kctd2, Atp5pd, Sphkos, Chmp6, Nploc4, Notum, Cenpx, Ncoa1, Gm48100, ENSMUSG00000113792, Ahr, Gm48236, Ankmy2, Snx6, 2700049A03Rik, D830013O20Rik, Plek2, ENSMUSG00000097729, Gm3791, Ltbp2, Zc2hc1c, Ttc8, Ccdc88c,
ENSMUSG00000090185, Gm19605, ENSMUSG00000102535, ENSMUSG00000094787, ENSMUSG00000106601, ENSMUSG00000096150, Esyt2, ENSMUSG00000101814, ENSMUSG00000113432, H2ac15, ENSMUSG00000105580, ENSMUSG00000105433, H2bc9, H1f4, H4c1, Mrs2, ENSMUSG00000088573, ENSMUSG00000114828, Gm48570, ENSMUSG00000113492, ENSMUSG00000113553, Sema4d, Pdlim7, Gm48432, ENSMUSG00000096098,
ENSMUSG00000052909, Gm32351, Gcnt4, Gm807, Ocln, Slc4a7, Ngly1, Vdac2, Gm47601, Mapk8, Cdkn3, Pck2, Defb30, Xkr6, Ppp2r2a, Dmtn, Lrch1, Rubcnl, Bora, Dock9, Gpr183, Ghr, Osmr, Ropn1l, Gm49208,
Marchf6, Eif3e, Tmem74, Gm24041, Mir30d, Gm37296, Eef1d, Tigd5, Gm49471, Gm49412, ENSMUSG00000089680, Slc11a2, Tamalin, A330009N23Rik, Gm49434, Itgb7, ENSMUSG00000052414, Calcoco1, Hnrnpa1, Mefv, ENSMUSG00000116936, B3gnt5, Gm23518, Fam162a, Mix23,
Fbxo40, Usf3, Ccdc80, Gm49228, Bach1, Gm49708, Gm49709, Rnaset2b, Gm49721, Metrn, Brpf3, ENSMUSG00000087693, ENSMUSG00000117050, ENSMUSG00000118295, Zfp811, Zfp81, Angptl4, Tap2, Gm20496, Btnl1, Tsbp1, ENSMUSG00000082103, Spats1, Plin5, Khsrp,
Nudt12, Arhgap28, Gm9320, Xdh, Gm50020, Prkd3, Gm30794, Gm34804, ENSMUSG00000117519, Npc1, Sft2d3, Zmat2, ENSMUSG00000065145, ENSMUSG00000091695, Cep192, 4930549G23Rik, Siglec15, Adnp2, Lrp5, Grk2, Lrfn4, Ap5b1, Gm25855, Gm36913, Fxn,
Spata6l, Tctn3, Xpnpep1, Trub1, ENSMUSG00000083900, Il15ra, Yme1l1, Mastl, Arrdc1, Ajm1, Rabl6, Bmyc, Qsox2, Col5a1, Eeig1, Gm13537, Pbx3, Ggta1, ENSMUSG00000084938, 4930555B11Rik, Gm13572, ENSMUSG00000086578, ENSMUSG00000088302, Hoxd10, Rcn1,
Bub1b, Sptbn5, Gm14009, Ebf4, Cenpb, Polr3f, Dzank1, 1700003F12Rik, Pigu, Mir695, Phf20, ENSMUSG00000085618, ENSMUSG00000088926, Gm14267, ENSMUSG00000087648, Adnp, Npepl1, Atp5f1e, Sirpb1b, Atp11b, Dcun1d1, Intu, D3Ertd751e, Sclt1, Gm20750,
Proser1, Rsrc1, Il12a, Mir15b, Mir16-2, B3galnt1, ENSMUSG00000102191, Btf3-ps12, Ssr2, Gatad2b, Tuft1, ENSMUSG00000085250, Tnfaip8l2, ENSMUSG00000097041, Gm43121, ENSMUSG00000084760, Rap1a, ENSMUSG00000000562, Gm53046, Gpsm2, Pde5a, Gm24457, 9530052C20Rik, Ifi44, Rpl29-ps1,
Fam110b, Ndufaf6, Fbxl4, Galt, Grhpr, Trmt10b, Tmod1, Ugcg, Zfp37, Tmem268, Mllt3, Gm12631, Gm12801, ENSMUSG00000098491, ENSMUSG00000096280, Oscp1, Zbtb8a, Txlna, Ptpru, Mecr, Map3k6, E2f2, Aldh4a1, Gm13074, Sdf4,
B3galt6, Gm16008, Perm1, Samd11, ENSMUSG00000111895, Cdk6, Cdk14, Abcb4, Pus7, Asb10, Tmem214, ENSMUSG00000107201, Gm43181, Gm7882, Gm22929, ENSMUSG00000084544, Ppat, Paics, Uso1, Ppef2, ENSMUSG00000089491, Gm15844, Gfi1, Golga3, ENSMUSG00000086247,
Ung, Mir7029, Rita1, Crcp, Tpst1, Clip2, ENSMUSG00000106478, 6330403L08Rik, Gm43703, ENSMUSG00000106899, Pon3, Tspan33, Parp12, 4930599N23Rik, Gm44764, Kcmf1, 2310069B03Rik, Pcgf1, Actg2, Tia1, Pcbp1, Cnbp, ENSMUSG00000107798, Iqsec1, ENSMUSG00000108784,
AY512915, Pparg, Alox5, Rassf4, ENSMUSG00000107578, Pianp, ENSMUSG00000107761, Rhno1, Klrb1b, Gm44511, Olr1, Klrk1, Gm6590, Atf7ip, Gm44140, Ndufa3, Gm45069, Gm29442, Apoe, Exosc5, ENSMUSG00000108592, Timm50, Plekhg2, Fbxo17, Lgals7,
Spint2, Gm35611, Zfp819, Gm44646, Tmem86a, Gm45041, Ttll13, Cpeb1, Aamdc, Gm7067, Art2b, Or2ag15, Gm45614, Inpp5f, Acadsb, Ikzf5, Tnfrsf23, Cttn, Cers4, Zfp958, Angpt2, Ddhd2, Gm17484, Zfp703, 1700125H03Rik,
Gm15656, Mvb12a, B3gnt3, Mcm5, ENSMUSG00000097174, ENSMUSG00000094594, Gm45449, Trir, Dok4, Cklf, Pard6a, Acd, Gm53030, Wdr59, Clec3a, Gm20694, Gins2, ENSMUSG00000097773, ENSMUSG00000110631, Mvd, Pgbd5, Ttc13, Map10, Gm10715, Mmp27,
Birc2, Taf1d, Gm3331, Gm48127, Tbcel, Hyou1, ENSMUSG00000111088, Ift46, Mpzl2, Mir34b, Mir34c, Ppcdc, Parp6, Aagab, Iqch, Hacd3, Herc1, Aph1b, ENSMUSG00000111348, Gm48677, Lca5, Snhg5, Uba7, Ip6k1, 4930535L15Rik,
4930447F24Rik, Lamb2, Wdr6, Exog, 4930516B21Rik, Atp6ap2, Gm14541, Rtl8a, Arhgef6, F9, L1cam, Mecp2, Lage3, Pdzd11, Kif4, Gdpd2, Tceal8, Radx, Rnf128, Tmem164, Fam120c, Nbdy, ENSMUSG00000109128, Siah1b, Tmem70,
Gm28287, Gm23792, Ankrd39, ENSMUSG00000087589, Gm28323, Gm16107, Mir7681, Rpl31-ps24, Acadl, ENSMUSG00000094655, Catip, Tuba4a, Gm28294, Fam124b, Sp100, Gm17017, Spata3, Nucleolin, ENSMUSG00000073627, Gpc1, Phlpp1, Gm20753, Bcl2, Ppfia4, Phlda3,
Gm37799, Colgalt2, Dcaf6, Mpc2, ENSMUSG00000088246, Gm26110, Gm37145, Ifi206, Eprs1, ENSMUSG00000097261, Gm37168, ENSMUSG00000100872, ENSMUSG00000089683, B430219N15Rik, Gm24726, Gm48743, Stxbp5, Adgrg6, ENSMUSG00000110958, Gm17779, Pdss2, Gm47644, ENSMUSG00000112175, Cdh23, Gm48086,
Gm49454, Ipmk, Madcam1, Zfp938, Cfap54, Gm48126, Mir6412, Gm23664, Stat2, Ewsr1, Rhbdd3, Snora9, 4930512M02Rik, Sh3pxd2b, Spdl1, Pttg1, Ube2b, Gm12204, Cnot8, Guk1, Zfp867, Or2b11, Tom1l2, Drc3, Gm45605,
Map2k4, 9130213A22Rik, Plscr3, 2810408A11Rik, Neurl4, Mettl16, Abhd15, Traf4, Ypel2, Gdpd1, Tspoap1, Mks1, Gm15892, Gm11592, Acly, Mpp3, Itgb3, Ace, ENSMUSG00000078586, Tspan10, Gcgr, Lrrc45, Gm11792, Matn3, 1700022H16Rik,
ENSMUSG00000069755, 3110053B16Rik, Gm48896, Slc26a4, ENSMUSG00000092931, Gm46317, Gm24233, 5830428M24Rik, Atl1, Map4k5, Timm9, Gm33929, Gm11042, ENSMUSG00000113031, Churc1, Acot3, Gm40474, Gm40893, Gm36756, Gm47796, Siva1, Asb13, H2ac10, H3c8, ENSMUSG00000105109,
Acot13, Tdp2, Foxf2, 1700018A04Rik, ENSMUSG00000098266, Serpinb6b, Pxdc1, Gm15908, Tmem14c, Elovl2, Gmpr, Kif27, Gm48894, Edil3, Zbed3, Gm48138, ENSMUSG00000114282, Naip6, Emb, Gm17509, Nim1k, Thrb, Dusp13b, Chdh, Gm49030,
Gm49024, Gm17173, Gm48949, ENSMUSG00000115410, ENSMUSG00000115280, Prmt5, Mir686, Fam124a, Zfp395, Ephx2, Rhobtb2, Sucla2, Gm49009, Gm49062, Diaph3, Gm41231, Gm49768, Oxct1, Cplane1, Samd12, Sntb1, Washc5, Nsmce2, Gm17035, Nrbp2,
Gcat, Abcd2, Gxylt1, Dnajc22, Smarcd1, Gm5766, Ppm1f, Klhl22, Dgcr2, Gm20518, Abcc5, BC106179, Cd86, Abhd10, ENSMUSG00000087066, Gm49722, Gm4829, Rnaset2a, Gm49673, Airn, Vmn1r-ps149, ENSMUSG00000098164, Ndufb10, Tmem204, Gm16278,
Smim29, ENSMUSG00000116884, Gm49874, Srpk1, Btbd9, Gm50240, ENSMUSG00000092512, AA388235, Prrc2a, Gm17705, H2-T23, ENSMUSG00000118642, Hsp90ab1, Gm17080, Gtpbp2, Trerf1, Ticam1, Ehd3, Heatr5b, Gm49869, Gm4832, Rab18, Mpp7, Ttc39c, ENSMUSG00000089529,
Gm22200, Hbegf, Pcdhgc4, Mir378a, Impa2, Cfap53, Top6bl, Ctsf, ENSMUSG00000099923, Gm25894, ENSMUSG00000118261, ENSMUSG00000114220, ENSMUSG00000087579, Oga, ENSMUSG00000103570, ENSMUSG00000080801, Gm13332, Etl4, Cysrt1, Rexo4, Sardh, Gm13385, ENSMUSG00000048316, Crat, ENSMUSG00000075416,
ENSMUSG00000050592, Garnl3, Gm13546, Pkp4, Ccdc148, Spc25, Pdk1, Cat, Mettl15, Lpcat4, AV039307, Ttbk2, Slc30a4, Slc20a1, Gm56350, Adissp, Mir103-2, Gm14052, Plcb1, ENSMUSG00000082313, ENSMUSG00000092758, Acss1, E130215H24Rik, Gm14215, Sgk2,
ENSMUSG00000084816, ENSMUSG00000093476, Ca2, Tnik, ENSMUSG00000085655, Bbs12, ENSMUSG00000103905, Gm26850, Fnip2, Gask1b, Tmem131l, Gm43737, Adam15, Pmvk, Npr1, Snx27, Ankrd34a, Bcl2l15, Dram2, Cept1, Ahcyl1, Psrc1, Gm12522, Fnbp1l, Papss1,
Slc9b2, Adh7, Gm24728, Gm43573, ENSMUSG00000098518, Gm12507, C630043F03Rik, Plin2, Jun, Fggy, ENSMUSG00000028612, Cdkn2c, Lrrc41, Uqcrh, ENSMUSG00000086417, Kdm4a, AU022252, Clspn, Fabp3, ENSMUSG00000073752, Hmgn2, Srrm1, Gm24362, ENSMUSG00000085823, Akr7a5,
Slc66a1, Gm23318, Plekhg5, Rpl22, Atad3a, Atad3aos, Vwa1, Fzd1, Gm43623, Magi2, Slc4a2, Rbm33, Ppp1cb, Gm43312, Ywhah, Tada2b, Cfap184, Scfd2, Gm6116, ENSMUSG00000107061, U90926, Gm24623, ENSMUSG00000087786, Thoc2l, Rpl5,
Rps19-ps8, ENSMUSG00000081282, Med13l, Plbd2, ENSMUSG00000104872, Mir8115, Ubc, Gm10382, Sbds, Gm43019, Gm43372, Por, Gm43495, ENSMUSG00000092916, A430033K04Rik, Elfn1, Fam220a, Smim10l3, Cdk8, Smo, ENSMUSG00000107012, Akr1b1, Trim24, Mir7670, Trbv13-1,
Zfp398, Fam221a, Gm6559, ENSMUSG00000108100, Wbp1, D6Ertd527e, Gm45140, Slc25a26, Hdhd5, ENSMUSG00000107600, Lag3, Klra3, Gm44828, Cdkn1b, Cmas, ENSMUSG00000072677, Sox5os3, Bhlhe41, Gm17216, Rps9, Napa, Gm44589, Zfp296, Phldb3, Dedd2,
ENSMUSG00000108523, Dyrk1b, Plekhf1, ENSMUSG00000084519, Lmtk3, Slco3a1, Mrps11, Mrpl46, Mfge8, Abhd2, Hddc3, ENSMUSG00000093107, Mir1839, Gm45220, Gm45188, Gm44975, Map6, ENSMUSG00000099137, Tomt, Stim1, Gm45885, Akip1, 4930543E12Rik, ENSMUSG00000084492, Mosmo,
ENSMUSG00000097343, Igsf6, Il21r, ENSMUSG00000108382, Dctpp1, Pstk, ENSMUSG00000110245, Defb52, ENSMUSG00000083588, Zdhhc2, Sh2d4a, Or10k2, Yju2b, Gpt2, Gm6658, Gm36670, Slc38a7, Agrp, Gm5914, Cenpt, Dus2, Ddx28, Cmtr2, ENSMUSG00000104484, Snai3,
Afg3l1, Drc4, Fut4, Gm24455, Gm24299, ENSMUSG00000097439, Mir1946b, Smarca4, Chek1, Gm48736, Fdx1, Acat1, Cimap1c, 1600029O15Rik, Uaca, Cd109, ENSMUSG00000111839, ENSMUSG00000102882, Ube3d, Gm26423, 4930524O08Rik, Slc35g2, Gm7364, 4921523L03Rik, Xirp1,
1700020M21Rik, Ctnnb1, Tmem42, Gm9856, Gm49323, Tbc1d25, AA414768, ENSMUSG00000082757, Mcts1, Mospd1, Fam3a, Mpp1, Vbp1, Zc4h2, Yipf6, Efnb1, ENSMUSG00000081004, Magt1, Srpx2, Vcf2, A230072E10Rik, Klf8, Gm26418, Bend6, Lipt1,
Asnsd1, Gm28551, Asdurf, Rftn2, ENSMUSG00000097649, Gm20257, Cdk15, ENSMUSG00000100811, Snora41, Gm26457, ENSMUSG00000105060, Cnot9, Gpr55, Gm37152, Gm19582, Pask, Ppp1r7, Ano7, Tmem37, Platr1, Gm7266, Gm37648, Rc3h1, Sell, Gm7626,
Ppox, ENSMUSG00000103983, Itln1, Dcaf8, Cdc42bpa, Lin9, Cnih3, ENSMUSG00000102234, Mtarc2, Tgfb2, Plxna2, Akap12, Foxo3, Mtres1, Gm47389, Tysnd1, Mypn, Gm7594, A930033H14Rik, 2610008E11Rik, Fhl4, Tmem263, Mterf2, Arl1, Gm4925,
Ikbip, Apaf1, ENSMUSG00000098162, Gm48435, Ctdsp2, Eef1akmt3, Gli1, Inhbe, Myl6, Cd63, Sec14l2, Fbxo48, Sanbr, Gm12107, Il9r, ENSMUSG00000086686, Tgtp2, Zfp2, Med9, Med9os, ENSMUSG00000086677, ENSMUSG00000085532, Rtn4rl1, Nxn, Myo1d,
ENSMUSG00000081828, Heatr9, Ska2, Prr11, ENSMUSG00000088184, Gm11505, Tob1, Xylt2, Gm11542, Phospho1, Cdk5rap3, D030028A08Rik, Ikzf3, ENSMUSG00000085594, Hrob, Cd300c, Tha1, ENSMUSG00000084983, Sdc1, ENSMUSG00000096940, Mycn, Trib2, ENSMUSG00000097580, Sptssa, Mbip,
Gm46355, ENSMUSG00000113707, Rdh12, Susd6, Acot6, Gm38355, Cipc, Flrt2, 1700064M15Rik, Serpina3n, Bdkrb2, Gm48632, Zfyve21, Xrcc3, Clba1, ENSMUSG00000095565, Ighv1-5, ENSMUSG00000098357, Ighv8-7, Net1, Mtr, Gm47665, H2bc7, H2ac7, ENSMUSG00000105924,
H3c3, H2ac5-ps, ENSMUSG00000106595, ENSMUSG00000085603, A530084C06Rik, Serpinb9b, 1110046J04Rik, Gm47753, Ssr1, Smim13, Ptpdc1, Nsd1, Gm47418, Zfp369, Gm47258, Vcan, Gm47075, Gm18134, Bdp1, Marveld2, ENSMUSG00000086092, ENSMUSG00000114536, Gm49395, Rpl31-ps3, Rps24,
Mir3075, ENSMUSG00000082475, Gm18811, Gm49189, Trav17, Cebpe, Gm49298, ENSMUSG00000057913, Slc39a14, Nudt18, Gm49165, Gm49164, Kbtbd7, Farp1, Rimoc1, Gm2093, Mtss1, ENSMUSG00000115752, Kcnq3, Gm27242, Arc, Cyc1, Lrrc24, Zfp251, Gm36245,
Micall1, Gtpbp1, Rpl3, ENSMUSG00000105167, Ppp6r2, Gm38144, Eif4b, Or1f19, Pkp2, Arvcf, Gm49607, Gm15651, C730014E05Rik, 4632428C04Rik, Atp13a3, Bdh1, Gm15729, Tm4sf19, Tbc1d23, ENSMUSG00000104456, Arl6, 4930547E14Rik, Mir155, Jam2, ENSMUSG00000115469,
Gm22808, Get1, ENSMUSG00000099384, Map3k4, 4732491K20Rik, BC002059, ENSMUSG00000097379, Rnps1, D330041H03Rik, ENSMUSG00000117741, Mcrip2, ENSMUSG00000066170, ENSMUSG00000097714, Gm16195, Glo1, Rsph1, Zfp799, Zfp763, Zfp57, Gm25008, 1700016K05Rik, Gm18068, Gpatch11, Dync2li1, Gm49969,
ENSMUSG00000117395, Gm50063, ENSMUSG00000086287, Snhg4, Fgf1, Dmxl1, Gm46618, Afg3l2, Psmg2, 4930546C10Rik, Me2, 4930592I03Rik, Gm50416, Gm50307, Cdk2ap2, Rps6kb2, B4gat1, Gm50388, Frmd8, Kcnk4, Spindoc, Ganab, Plpp6, A930007I19Rik, Asah2,
Pcgf5, Kif11, Gm38345, Arhgap19, Gm16541, ENSMUSG00000025194, Borcs7, Gm50281, Gm30381, Plekhs1, 4930449E18Rik, Rpp38, Hacd1, Mrpl41, Pnpla7, C8g, Fbxw5, Barhl1, Ralgps1, Gapvd1, Psmd5, Mir5129, Wdsub1, Slc25a12, ENSMUSG00000084794,
Hoxd1, Gm13652, ENSMUSG00000100303, Med19, Tmx2, Gm28635, Cnot12, Ext2, Alkbh3os1, ENSMUSG00000085417, Apip, Pdhx, Ccdc34, Phgr1, Bahd1, Ccdc32, Chp1, Exd1, Gm17555, Kcnip3, Spef1, Gm22245, ENSMUSG00000086450, Gins1, Slc52a3,
Srxn1, Nol4l, Pxmp4, Gm37790, Gm20412, Gm14201, Actr5, Chd6, Zfp334, B4galt5, A530013C23Rik, Ripor3, Gm14236, Aurka, Cstf1, Mrps28, Sirpb1a, 5031434O11Rik, Gm38200, Gm37488, Gm37193, Sh3d19, Cd1d1, Trim46, Gm24608,
Mir7669, ENSMUSG00000105350, Mir8099-1, Prpf3, Gm26594, ENSMUSG00000085754, Cnn3, Gm42970, Ppa2, Gm43254, Gm30484, Slc39a8, Gm42704, 4930503B20Rik, Adgrl2, ENSMUSG00000084343, Mob3b, Ccl27a, ENSMUSG00000096974, Msantd3, Mir3095, Rpsa-ps11, Trim32, ENSMUSG00000052767, Cachd1,
4933424M12Rik, Ttc39a, Ttc39aos1, Tmem53, Armh1, Gm12926, Gm12941, Hdac1, Gm12967, ENSMUSG00000099322, Rcan3, Pithd1, Hspg2, Crocc, Tmem82, Pex14, Thap3, ENSMUSG00000105864, Sema3c, Fam185a, Ccdc146, Kmt2e, Xrcc2, Khk, D5Ertd579e,
Gm42555, Gm42639, Arap2, Pds5a, Shisa3, ENSMUSG00000106947, Commd8, Sgcb, Gm43799, Cxcl5, Gm43147, Gm43148, Paqr3, Pkd2, ENSMUSG00000090030, Tmem175, Gak, Dgkq, ENSMUSG00000072762, A430073D23Rik, Ankle2, ENSMUSG00000104970, Cryba4, Lhfpl7, Gm42797,
Gm42913, Gm43637, Gm30657, Naa25, Nipsnap2, 9030607J07Rik, Orai2, Znhit1, Tfr2, Pvrig, Eif3b, B3glct, ENSMUSG00000043340, Gm42547, Gm13844, Ift56, Trbv31, Rny3, Zfp956, Jazf1, Tril, ENSMUSG00000107968, St3gal5, 1700003E16Rik, Wdr54,
Bola3, Chchd6, Aldh1l1, Gm44105, Rbsn, Rybp, Sumf1, Gm22591, Gm44079, Usp18, C1ra, ENSMUSG00000101162, Tigar, Klrb1a, ENSMUSG00000107946, ENSMUSG00000098728, Gm10693, Isoc2b, Isoc2a, Rasl2-9, Zik1, Npas1, Arhgap35, ENSMUSG00000097266, Zfp112,
Zfp109, Gm44970, Lipe, Mrps12, Sars2, Rinl, Gm44699, Wdr87, Zfp82, ENSMUSG00000108926, E130208F15Rik, Arhgap33os, Arhgap33, Proser3, Mir9769, Zfp939, ENSMUSG00000046372, Gm33989, Klk9, Gm18905, Bax, Nav2, Mef2a, Gm7580, Pde8a,
Gm44846, Ddias, Prcp, Nars2, C230038L03Rik, ENSMUSG00000109002, Mir3102, Stard10, Folr2, Or52b4i, Trim21, Or52f1-ps1, Rras2, A730082K24Rik, Prkcb, Sult1a1, Aldoa, Pagr1a, Pagr1b, Zfp553, Zranb1, Cfap46, Gm16201, Mtg1, ENSMUSG00000091443,
Upf3a, Cln8, Ash2l, Kcnu1, Gm45647, Gm45566, Gm38414, Nek1, Cbr4, Cope, Ddx49, ENSMUSG00000093276, Large1, Mri1, Gcdh, Tnpo2, Neto2, Drc7, Ces2c, ENSMUSG00000089748, Hsf4, Enkd1, 4933405L10Rik, Phlpp2, Gm17344,
Usp10, ENSMUSG00000092329, Trim67, Tmem123, Gm25791, ENSMUSG00000106649, S1pr5, Gm48303, Slc44a2, Gm39302, Rgl3, St3gal4, Gm47633, Hmbs, Cxcr5, Mpzl3, Gm48840, Ptpn9, ENSMUSG00000088743, Anp32a, ENSMUSG00000095738, ENSMUSG00000091147, Faim, Gm47427, Srprb,
Gm28305, Iqcf1, Lsmem2, Cdhr4, Gm20662, Gm47092, Gm47111, Gm47126, Shroom4, Gm6787, Gm14524, Syn1, Elk1, Pgrmc1, Akap17b, Rtl8b, ENSMUSG00000105367, Gm14742, Pja1, Gpr174, Fam199x, Kantr, Rragb, Kctd12b, ENSMUSG00000081222,
Gm15201, Kdm5d, Rgs20, Efhc1, Gsta3, Ogfrl1, Lman2l, Gm38115, Rev1, Gm38070, Gm8419, Boll, Fam117b, Gm11576, Gm25832, Usp37, Gm37645, ENSMUSG00000113973, ENSMUSG00000094834, Htr2b, Gm37914, Ramp1, Mir149, Septin2, Sept2,
Stk25, Gm28536, Gm8004, Ptpn4, Cfap221, ENSMUSG00000086706, Atp2b4, ENSMUSG00000102277, Gm38238, Nmnat2, Lamc2, Gm37529, Gm22357, Fmo1, Mettl18, Firrm, Gm32569, Gm37469, ENSMUSG00000059058, Ifi213, Ifi208, ENSMUSG00000103367, ENSMUSG00000054135, Trp53bp2, ENSMUSG00000073482,
Rpl21-ps1, Gm26169, Lpgat1, ENSMUSG00000103653, Gm38036, Phactr2, Nt5dc1, Gm48671, Gm48061, Gm5950, Gm47388, Slc16a9, Med16, ENSMUSG00000095023, Csnk1g2, Pias4, Mir1191b, Glt8d2, Gm47073, Eid3, Gm37908, ENSMUSG00000111487, ENSMUSG00000112479, Gm32468, ENSMUSG00000090665
